# [hydroxymethylglutaryl-CoA reductase (NADPH)] kinase activity

Organism: Canis lupus familiaris
Source: Gene Ontology annotations
Aspect: molecular function
Evidence codes: IEA electronic annotation

Catalysis of the reaction: [3-hydroxy-3-methylglutaryl-CoA reductase (NADPH)] + ATP = [3-hydroxy-3-methylglutaryl-CoA reductase (NADPH)] phosphate + ADP.

Genes annotated directly (2):
- PRKAA2 (protein kinase AMP-activated catalytic subunit alpha 2): enables, IEA
- PRKAA1 (protein kinase AMP-activated catalytic subunit alpha 1): enables, IEA

Identifier: GO:0047322
Parent terms: is a protein serine/threonine kinase activity
